Gene set: IGROV1_OVARY
Species: Homo sapiens
Database: Harmonizome dataset CCLE Cell Line Proteomics
Description: Endometrioid Ovarian Cancer cell line (Cancer Cell Line Encyclopedia)
Link: https://depmap.org/portal/cell_line/IGROV1_OVARY
Set type: cell line
Association: gene-cell line associations by differential expression of genes across cell lines
Measurement: protein expression by mass spectrometry

Genes (326):
TRIM41 MAOA DCUN1D5 ARHGEF28 ZNF552 SKA2 CDCA7 DCBLD1 PPP3CB NCKAP5L POLG WEE1 FITM2 PPIA PIN4 EEF1A1 ATXN7L3 GNPDA2 COMMD4 BCOR METTL13 TMPRSS4 DCTN4 TCF20 ANKRD22
SLAIN2 JAK1 SCAF4 ZC3HAV1 RFK NAA25 VPS39 ZSWIM8 LTN1 MOCOS CDK7 ALG13 RASSF8 ARMCX3 FOXP4 MBD1 ZC3H10 VHL MAST4 SALL1 SNW1 OBSL1 NUP205 RPE UNC5B
HSPA6 NR2C2AP NUP155 R3HCC1 NAMPT IFT172 AGR2 TCP11L1 AGPAT1 SAPCD2 ACAT2 PLCG2 CEP350 COPRS RP9 QSOX2 ZC3HC1 MGP PRR11 TPM3 CLMN DLG1 YY1 PYROXD2 PCYT2
DCDC1 GALE PKN2 GCC2 MIS18A ACTN1 COXFA4L3 TSLIG1 BLVRB GTF2A1 BZW2 SAFB TXNDC9 OS9 S100A16 UBR5 NT5DC1 SMG6 CEP55 SEM1 KCNK1 KRAS PUF60 MAPK7 CRYBG1
MARS1 ALCAM DPM3 CEL THSD4 TUSC2 RPS15A UBE2D2 TPP2 NEO1 TNIP1 LRCH2 SSBP3 KLHDC4 PAIP1 SCEL AEBP2 TOM1 UBE2T DOCK6 ZSCAN26 ZNF8 SOX9 COL1A2 DDX46
USP51 LACTB2 ITGB1BP1 GLUL ERLEC1 PRTFDC1 ZNF462 MEGF8 NIPBL GOLM2 GPKOW RPS28 AP5M1 GEMIN6 USP13 SLMAP TTC9 FBXL12 SNAP91 CD38 GPI STC2 TUT4 SSNA1 ELOA
KLF3 UGGT1 IRF2BP2 VIPAS39 SUN1 BUD23 SIPA1L1 PABPC1L PHKB UROS SMS CBL PHACTR2 PEPD APBB1IP ING4 PRSS8 CKMT2 CSTF3 MATR3 COPZ1 GSTK1 TDRD3 EEF1A2 ITGA4
EPS15 PRPF31 SFR1 LBR PIK3R1 FANCA H2AZ2 MIS18BP1 SLC25A24 GPSM2 DCUN1D3 VILL EVI5L NAALADL2 DNM1 OPA3 ELF4 GSTT2 NT5DC3 PRPS1 BLTP3A UBE2V2 BCL2L2 RBM4 TMEM41A
BRAF TNNI3K COPZ2 GINS2 PPP4R2 NIF3L1 HPRT1 TBCK ADSS2 RPLP1 G3BP1 MLH1 RTCA CRNKL1 ZPR1 NR2F6 RPL36AL FER1L4 STARD7 FGFR2 TMEM70 MTHFR ARHGEF40 POM121C UXT
LIFR ITPRIPL2 MSTO1 ZNF281 C9orf78 RPS6KB2 PJA2 NANS GINS1 TWF1 LCN2 CPS1 TEX2 GTPBP4 SMURF2 RXRA IL13RA1 KRT7 SUPT7L TRMT2B KLF10 CYFIP1 ADAT2 AP1M1 FIP1L1
BAG4 RNASEH2C MFSD11 BCAT2 GOLGA2 MRPL9 PLEKHA6 ITGA6 SF3A2 CHMP2A C17orf75 GOLGA7B TPMT RECQL4 DCLK2 PRPSAP1 RPS6 CETN3 ASCC1 L3MBTL2 NDC80 HSPA2 ACTMAP TRMT13 ID3
NOS1AP GCN1 PRADC1 CPSF1 PRPF38A ANXA8 LARP1B CBR3 FLI1 ANKRD16 DNAJB1 TTC38 STK39 CDKN1A MRPL14 SERPINB1 GPRASP2 SEC22A TCEAL4 HDHD3 TCF12 PALM2AKAP2 NECTIN1 APMAP CNTNAP1
PPM1F P3H4 MICA TMCO6 MUL1 SPIN2B ZC3H15 WWTR1 PYCR2 FLII SMARCA2 VWA8 BOD1L1 ZBTB7B NUDCD2 CTPS1 DDX3X MAP4 CWF19L1 RCL1 LYZ IFNGR1 PURA SMPD2 MITD1
UQCC2
